ONECUT1 (one cut homeobox 1)
Homo sapiens, ChEA3 tissue library, ovary

Content: genes co-expressed with the factor in samples of this tissue

Co-expressed genes (300):
RNF123, CBLN3, IL17REL, KB-1183D5.16, RP11-385M4.2, NAA11, MAF, RP11-874G11.1, MPC1L, RP1-203P18.1, AC129492.1, CD247, AC006466.5, YTHDF2P1, CD2, USF1P1, IGBP1P1, SF3A1, ANKRD24, RP11-357G3.1, IGLV2-33, RPS19P6, WIPF1, IGLV2-18, OR7E39P,
LL22NC03-22A12.12, ABHD17AP5, CA15P2, BRWD3, RPL29P11, ASAH2B, TMEM121, AC006499.2, DRC5, KCNJ4, FIS1, HNRNPA1P76, DND1P1, SAMD11P1, IGLV10-67, RP11-571F15.3, PPIE, HECA, RASL12, CLEC4GP1, AC092718.1, PTCHD1, TRBV18, C1DP3, PTGDR,
SPOPL, CYGB, ZNF385A, OR52P1, RP11-399F4.1, KRTAP10-8, FOXB2, AMER1, ACTG1P11, ACTG1P2, ANP32AP1, CTD-2616J11.11, RAB42P1, RP1-102E24.6, IGLV10-54, SLC35E1P1, PARP12, AKR1D1P1, ZMIZ1, GOLGA6L7, LHPP, NCKAP5L, FAM50B, AKAP13, E2F6P2,
IGHV3-22, KDM2B, CREBBP, FGD2, MGAT3, RP1-37E16.12, PPARD, TRBV20-1, SIT1, R3HDM1, NUBP2, CAPN5, RP11-47A17.2, ANKRD61, ZNF296, OR10AC1, GGA3, IGLV4-60, AC108039.3, PPP2R2D, GSG1L, KMT5AP1, PPEF1, GPR17, PPP2R3B,
CD99L2, PTDSS2, RP11-686G8.1, GNRH2, MPEG1, RP11-534I8.1, PFN1P9, OR10Q1, FAM151A, TIAM2, PACS2, PCED1CP, IGLVI-70, SLC35D3, RP3-393P12.1, RP11-106M3.2, ZNF316, C6orf132, ATP5MC1P5, KCNA2, YY1, FOXJ3, MICALL2, RSPO4, DLL1,
RP11-174O3.3, AZIN2, SMTNL1, PIP5K1C, LRP5, CHRDL1, TCHH, WDFY2, RP11-234A1.1, SHISAL2A, YY1P1, CERCAM, REXO1L12P, RP5-1057J7.1, TP53TG5, EDC4, PALM3, IGKV1OR2-108, RBM14-RBM4, RP11-1012A1.7, RP11-20I23.1, CCDC88C, RP11-274B21.13, TMEM116, TNRC6C,
RAD9A, ZFP64P1, RAB33A, KCNJ12, LTA, DAPK2, STRC, OR10Q2P, IGF2, PRSS30P, APLNR, NDUFV1, ALDH3B2, NCKIPSD, CETP, ARVCF, EGFL8, TMEM255B, KLHL21, TRAV1-2, TCL1A, APBA1, LIN28AP1, GAL3ST4, INPP5J,
ELOA3P, BATF2, ESR2, RARA, MRPL53, CADM3, CTD-2192J16.24, RASA4, AC233755.1, AC011999.1, GPR31, NCOR2, PACSIN1, PASK, CTB-133G6.1, TNFRSF25, OTX1, CORO1B, DHFR2, NAB2, RNF207, SRPK3, BRD1, ATP2B2, PIGL,
SPTBN2, AC004066.2, MOCS3, SBNO2, CPSF1P1, WFS1, RP1-130H16.18, ANKRD13D, NRROS, CYFIP2, MBD6, CNTN2, RP11-1023L17.1, CICP14, RCBTB1, CYP2D8P, AP2A1, ACTG2, SH3TC1, LRPAP1, IRF5, RP11-124L9.6, SP100, RP11-645C24.4, DNAAF5,
AC007395.4, WDR24, JAZF1, TNK2, JMJD7-PLA2G4B, IGHV3-63, GPR68, SACK1C, DTX2P1, FURIN, HSPA12B, CSPG4P11, MIEF2, DNAJC5, NCF1C, RIPOR3, DGKA, RORA, RP11-301G21.1, SH2D3C, JMJD4, KRTAP5-6, MTAP, ADGRE2, KDM4B,
PSKH1, DPRXP2, ZBTB45P1, IGHA1, HRK, CARMIL2, LHFPL4, TSPAN32, FOXO3B, ADRB3, CD7, CRYBG2, RP11-295K3.1, EXOC3, AC090958.1, RP11-872D17.8, SLC1A5, ANAPC2, INF2, ACACB, RENBP, PRICKLE3, ALG12, KRTAP5-8, PLEKHG5,
TPCN2, RHOH, RP11-613E4.4, ASPNAT, STRN4, INTS1, UNK, IDUA, VPS51, SRGAP3, TBC1D10C, ZBTB32, PKD1P5, CASP9, RP11-346C16.2, FCGR2A, AMN, RPTOR, TTC28, ZIC1, RPL5P2, LPO, CACNA2D2, RGL4, GRIN3B
